Organism: Homo sapiens
Source: Enrichr library PFOCR Pathways 2023
Set type: genes read from a pathway figure of a published paper
Resource: https://pfocr.wikipathways.org/

Genes (9):
- GHSR (growth hormone secretagogue receptor)
- PYY (peptide YY)
- MC4R (melanocortin 4 receptor)
- POMC (proopiomelanocortin)
- NPY (neuropeptide Y)
- AGRP (agouti related neuropeptide)
- INSR (insulin receptor)
- ARC (activity regulated cytoskeleton associated protein)
- LEPR (leptin receptor)

Gene set: PMC5423040 F2
Study: PMC5423040
